negative regulation of DNA-binding transcription factor activity (GO:0043433)
Danio rerio, FishEnrichr library GO Biological Process GeneRIF

Set type: genes linked to the term through PubMed papers that mention both

Genes (10):
- yap1 (Yes1 associated transcriptional regulator)
- irf3 (interferon regulatory factor 3)
- her15.2 (hairy and enhancer of split-related 15, tandem duplicate 2)
- irf6 (interferon regulatory factor 6)
- her7 (hairy and enhancer of split related-7)
- ifnphi1 (interferon phi 1)
- her12 (hairy-related 12)
- irf10 (interferon regulatory factor 10)
- wwtr1 (WW domain containing transcription regulator 1)
- grhl3 (grainyhead like transcription factor 3)
